# GOMF_PROTEIN_TYROSINE_THREONINE_PHOSPHATASE_ACTIVITY

Organism: Mus musculus
Source: MSigDB 2026.2.Mm, GO molecular function

protein tyrosine/threonine phosphatase activity

Members (6):
- Dusp10 (dual specificity phosphatase 10)
- Dusp19 (dual specificity phosphatase 19)
- Dusp4 (dual specificity phosphatase 4)
- Dusp6 (dual specificity phosphatase 6)
- Dusp7 (dual specificity phosphatase 7)
- Dusp8 (dual specificity phosphatase 8)

Exact source: GO:0008330
